inositol trisphosphate metabolic process
Gallus gallus, Gene Ontology annotations

The chemical reactions and pathways involving myo-inositol phosphate, 1,2,3,4,5,6-cyclohexanehexol, with three phosphate groups attached.

Identifier: GO:0032957
Synonyms: inositol trisphosphate metabolism; IP3 metabolic process; IP3 metabolism
Parent terms: is a inositol phosphate metabolic process
Aspect: biological process
Evidence codes: IEA electronic annotation

Genes annotated directly (3):
- A0A8V0Y8Z7: involved in, IEA
- ITPK1 (inositol-tetrakisphosphate 1-kinase): involved in, IEA
- ITPKC (inositol-trisphosphate 3-kinase C): involved in, IEA
